Organism: Homo sapiens
Source: Enrichr library Enrichr Submissions TF-Gene Coocurrence
Set type: genes that most often occur with a transcription factor in gene lists submitted by users
Resource: http://amp.pharm.mssm.edu/Enrichr

Genes (299):
ABCE1, ACTB, ACTL6A, ALDOA, ALYREF, ANLN, ANP32B, APEX1, ASF1B, ASNS, ASPM, ATAD2, ATP5F1B, AURKA, AURKB, BHLHE40, BIRC5, BRCA1, BRIX1, BUB1B, BUB3, C1QBP, CACYBP, CALM1, CBX3,
CCNA2, CCNB1, CCNB2, CCND1, CCT2, CCT3, CCT5, CCT6A, CCT7, CCT8, CDC20, CDC45, CDC6, CDCA3, CDCA5, CDCA7, CDCA8, CDK1, CDK4, CDKN3, CENPA, CENPF, CENPN, CENPW, CEP55,
CFL1, CKS1B, CKS2, COPS3, CSE1L, CTDSP2, CTPS1, CYC1, CYCS, DBI, DCTPP1, DDIT4, DDOST, DDR2, DDX21, DDX39A, DEK, DHX15, DKC1, DLGAP5, DNAJA1, DNAJC9, DNMT1, DTL, DTYMK,
DUT, DYNLL1, EBNA1BP2, ECT2, EEF1B2, EIF3I, EIF4A1, EIF4A3, EIF5A, ENO1, EPRS1, ERH, EZH2, FABP5, FANCA, FANCI, FBL, FEN1, GAPDH, GARS1, GINS1, GINS2, GMNN, GNL3, GPI,
GTPBP4, H2AX, H2AZ1, HAT1, HINT1, HMGB1, HMGB2, HMGN1, HMGN2, HMMR, HNRNPA2B1, HNRNPAB, HNRNPD, HNRNPM, HOOK2, HPRT1, HSP90AA1, HSP90AB1, HSPA8, HSPA9, HSPD1, HSPE1, HSPH1, IARS1, ID3,
ILF2, IMPDH2, KIF11, KIF20A, KIF23, KIF2C, KPNA2, KPNB1, LDHA, LGALS1, LMNB1, LRIG1, LSM4, LYAR, MAD2L1, MCM10, MCM2, MCM3, MCM4, MCM5, MCM6, MCM7, MELK, MIF, MKI67,
MRPL18, MRPL3, MRPL41, MRPS12, MRPS7, MRTO4, MT2A, MTHFD1, MTHFD2, MYC, NAP1L1, NASP, NCAPG, NCAPG2, NCOA3, NDC80, NDUFAB1, NHP2, NME1, NOLC1, NOP16, NOP56, NOP58, NPM1, NUCLEOLIN,
NUDC, NUSAP1, ODC1, ORC6, PA2G4, PAICS, PARP1, PBK, PCLAF, PCNA, PFN1, PGK1, PHB2, PLK1, POLR1B, POLR1G, PPA1, PPIF, PPIL1, PRC1, PRDX1, PRIM1, PRMT1, PRNP, PSAT1,
PSMA1, PSMA4, PSMA5, PSMA7, PSMB1, PSMB3, PSMB5, PSMB7, PSMC3, PSMC5, PSMD14, PSMG1, PTBP1, PTGES3, PTMA, PTTG1, RACGAP1, RAD51, RAD51AP1, RAN, RANBP1, RFC2, RFC3, RFC4, RFC5,
RNASEH2A, RPA3, RPL12, RPL13A, RPL35, RPL4, RPLP0, RPS24, RPS27A, RPS3, RPS5, RPS6, RRM1, RRM2, RUVBL1, SAE1, SERBP1, SET, SHCBP1, SLBP, SLC25A5, SLC7A5, SMC2, SMC4, SNRPA1,
SNRPB, SNRPD1, SNRPD2, SNRPF, SNRPG, SOAT2, SOD1, SRM, SRSF1, SRSF2, SRSF3, SRSF7, SSRP1, STIP1, STMN1, SYNCRIP, TACC3, TCP1, TFDP1, TFRC, TIMM10, TK1, TMEM97, TMPO, TOMM40,
TOP2A, TPI1, TPX2, TRA2B, TRAF3, TRIP13, TUBA1A, TUBA1B, TUBA1C, TUBB, TUBB4B, TXNIP, TYMS, UBE2C, UBE2T, UHRF1, UNG, USP1, VDAC1, VIM, VRK1, YBX1, YWHAQ, ZWINT

Gene list: POLE3
